thiamine-phosphate diphosphorylase activity
Nakaseomyces glabratus CBS 138, Gene Ontology annotations

Catalysis of the reaction: 4-amino-2-methyl-5-diphosphomethylpyrimidine + 4-methyl-5-(2-phosphoethyl)-thiazole + H+ = diphosphate + thiamine phosphate.

Identifier: GO:0004789
Synonyms: thiamin-phosphate diphosphorylase activity; thiamin-phosphate pyrophosphorylase activity; thiamine-phosphate pyrophosphorylase activity
Parent terms: is a transferase activity, transferring alkyl or aryl (other than methyl) groups
Aspect: molecular function
Evidence codes: IDA direct assay

Genes annotated directly (1):
- THI6 (bifunctional hydroxyethylthiazole kinase/thiamine-phosphate diphosphorylase): enables, IDA PMID:20968298
